# TATDN2

Organism: Homo sapiens
Source: miEAA, miRTarBase mature

microRNAs (18):
- hsa-miR-190a-5p
- hsa-miR-190b-5p
- hsa-miR-222-3p
- hsa-miR-329-3p
- hsa-miR-34a-5p
- hsa-miR-362-3p
- hsa-miR-3941
- hsa-miR-423-3p
- hsa-miR-4424
- hsa-miR-466
- hsa-miR-4672
- hsa-miR-4682
- hsa-miR-599
- hsa-miR-603
- hsa-miR-615-3p
- hsa-miR-7855-5p
- hsa-miR-8485
- hsa-miR-873-5p
